protein phosphatase 4 complex (GO:0030289)
Mus musculus, miEAA, GO Annotations indirect mature

microRNAs (13):
- mmu-miR-141-3p
- mmu-miR-200a-3p
- mmu-miR-223-3p
- mmu-miR-297a-5p
- mmu-miR-3064-5p
- mmu-miR-3079-5p
- mmu-miR-3085-3p
- mmu-miR-344d-3p
- mmu-miR-344e-3p
- mmu-miR-410-3p
- mmu-miR-592-5p
- mmu-miR-669n
- mmu-miR-875-3p
